Organism: Rattus norvegicus
Source: Gene Ontology annotations
Aspect: biological process
Evidence codes: IDA direct assay; IEA electronic annotation; IEP expression pattern; IMP mutant phenotype

Genes annotated directly (23):
- Abcb1a (ATP binding cassette subfamily B member 1A): involved in, IEP PMID:25962137
- Amigo1 (adhesion molecule with Ig like domain 1): involved in, IDA PMID:22056818
- Baiap2 (BAR/IMD domain containing adaptor protein 2): involved in, IEP PMID:15758177
- Bcl11a (BCL11 transcription factor A): involved in, IEP PMID:20534004
- Bcl2 (BCL2, apoptosis regulator): involved in, IEP PMID:26607632
- Cttn (cortactin): involved in, IEP PMID:14684878
- Erbb4 (erb-b2 receptor tyrosine kinase 4): involved in, IEP PMID:28350885
- Fmr1 (fragile X messenger ribonucleoprotein 1): involved in, IEP PMID:22817682
- Fyn (FYN proto-oncogene, Src family tyrosine kinase): involved in, IMP PMID:17526495
- Gria1 (glutamate ionotropic receptor AMPA type subunit 1): involved in, IEP PMID:12390532
- Grin2d (glutamate ionotropic receptor NMDA type subunit 2D): involved in, IMP PMID:15107472
- Homer1 (homer scaffold protein 1): involved in, IEP PMID:14511114; IEA
- Homer2 (homer scaffold protein 2): involved in, IEP PMID:14511114; IEA
- Homer3 (homer scaffold protein 3): involved in, IEP PMID:14511114; IEA
- Hpca (hippocalcin): involved in, IDA PMID:20704590
- Lmnb1 (lamin B1): involved in, IDA PMID:21389115
- Mfn2 (mitofusin 2): involved in, IEP PMID:25416777
- Nrg1 (neuregulin 1): involved in, IEP PMID:28350885
- Opa1 (OPA1, mitochondrial dynamin like GTPase): involved in, IEP PMID:28761318
- Optn (optineurin): involved in, IEP PMID:28761318
- Pcp4 (Purkinje cell protein 4): involved in, IEP PMID:18502590
- Prkn (parkin RBR E3 ubiquitin protein ligase): involved in, IDA PMID:25478815
- Shh (sonic hedgehog signaling molecule): involved in, IEP PMID:26607632

GO term: cellular response to L-glutamate
Any process that results in a change in state or activity of a cell (in terms of movement, secretion, enzyme production, gene expression, etc.) as a result of a L-glutamate(1-) stimulus.
Identifier: GO:1905232
Parent terms: is a cellular response to amino acid stimulus; is a cellular response to nitrogen compound; is a cellular response to oxygen-containing compound; is a response to L-glutamate
